Organism: Homo sapiens
Source: Enrichr library DepMap CRISPR GeneDependency CellLines 2023
Set type: genes whose CRISPR knockout reduces the fitness of a cancer cell line
Resource: https://depmap.org/

Genes (222):
PARS2, PRDM10, SOWAHC, VOPP1, CEACAM6, CASC3, PCNX3, UFM1, AMY2A, HK2, C9orf78, SMG8, ATP5PO, PGAP6, NPB, EXT2, C19orf25, ZW10, CITED4, JUN, MEIOC, EXOC4, REV3L, TNPO1, PDGFRA,
EIF3L, FGFR1, KIF18B, PI4KB, RBM10, PYM1, KNTC1, NR2C2AP, COG6, EXT1, PTTG1, LIN7C, NIPA2, FGFR1OP2, OR4K1, MARCHF9, ATP5PF, SVBP, FERMT2, FAR2, TADA2A, SCG5, ANKRD52, FOSL1, GCN1,
ATP5MK, RRAGC, CNEP1R1, AKR1B15, GABPB2, EXOC2, LMNA, TSEN34, VPS53, ZFC3H1, PLEKHM1, UBR5, TWF1, KCNJ9, OR8I2, NCOR2, CNOT9, TACC3, INHBE, YPEL1, LENG1, GLRX3, YWHAG, H3C4, YEATS2,
ARHGAP11A, UNC50, TAF1D, ITGAV, APC, EAF1, SYNCRIP, ZFP69, RMND5A, ZC3H13, GSTT2B, FAF2, PNISR, KMT2D, CTXN1, MIMS1, SAFB, SPECC1L, TPRKB, SPMIP6, PCGF5, C1D, ABCC10, UBE2V1, H2AC25,
VCL, UBA5, GOLGA6D, ASCC3, MT2A, GPX8, ZRANB2, DAXX, H2AC7, TOR2A, CCDC12, LEMD2, LENG8, INS, VPS54, MT1F, HJV, ECHS1, PIK3R4, NAA30, CCNE1, ZEB2, EXOC8, TECR, USP18,
NDUFAF2, ANKRD11, DPM3, TLN1, MRPL17, SURF4, CLK2, LAMTOR4, KATNB1, BPNT1, RNF168, TEFM, ADAT3, E2F1, PDS5A, SPTSSA, FKBP1A, NASP, VPS39, SMIM3, CARM1, EPOP, TRPM4, CENPF, KRAS,
HOXC10, KIAA1143, DCTN1, OR4N2, RNF40, MIX23, KAT7, SETD2, PPIAL4G, LRRC37A3, ODR4, SETD5, KCTD10, CHTOP, SLC39A10, UBE4B, SMPD4, UFC1, HNRNPA1, H3C11, MEAF6, UTP14A, RRAGA, PSTK, INTS15,
TRMT6, BET1, SAP130, RCC1L, SLC25A38, CSH2, CTDNEP1, CKS2, NWD1, E2F3, USE1, DOCK6, COG7, ELMO2, XYLT2, FPGS, WWTR1, TEAD3, GAGE12H, ENO1, NISCH, COG4, DPH6, ZZZ3, ARPC2,
GOLGA8N, H1-2, EEFSEC, GPI, YAP1, TMEM167A, BRCA1, RELA, DPY30, LST1, GON4L, ACSL3, C1QTNF4, TMSB10, ILK, GOLGA8R, TMPO, NCKAP1, ATXN10, COG2, NUP35, PRCC

Gene list: MPP 89
